GO term: gamma-aminobutyric acid:proton symporter activity
Species: Mus musculus
Database: Gene Ontology annotations
Description: Enables the transfer of a solute or solutes from one side of a membrane to the other according to the reaction: gamma-aminobutyric acid(out) + H+(out) = gamma-aminobutyric acid(in) + H+(in).
Identifier: GO:0015495
Synonyms: 4-aminobutanoate:hydrogen symporter activity; 4-aminobutanoate:proton symporter activity; 4-aminobutyrate:hydrogen symporter activity; 4-aminobutyrate:proton symporter activity; GABA:hydrogen symporter activity; GABA:proton symporter activity
Parent terms: is a amino acid:proton symporter activity; is a gamma-aminobutyric acid transmembrane transporter activity; is a secondary active monocarboxylate transmembrane transporter activity
Aspect: molecular function
Evidence codes: EXP inferred from experiment; ISO sequence orthology

Genes annotated directly (2):
- Slc36a1 (solute carrier family 36 (proton/amino acid symporter), member 1): enables, EXP PMID:11959859; ISO
- Slc36a2 (solute carrier family 36 (proton/amino acid symporter), member 2): enables, EXP PMID:11959859; EXP PMID:15291811
